Organism: Drosophila melanogaster
Source: FlyBase gene groups

Members (7):
- DhpD (Dihydropterin deaminase)
- CG11089 (uncharacterized protein)
- Nmdmc (NAD-dependent methylenetetrahydrofolate dehydrogenase)
- CG6951 (uncharacterized protein)
- AMPdeam (AMP deaminase)
- pug (pugilist)
- Pu (Punch)

Gene group: Unclassified carbon-nitrogen hydrolases of cyclic amidines (CNHNP-U)
Identifier: FBgg0001335
Parent terms: subgroup of Carbon-nitrogen hydrolases of cyclic amidines (CNHCAN)
